Phenotype: absent vas deferens
Species: Rattus norvegicus
Database: Rat Genome Database, Mammalian Phenotype annotations
Description: absence of the secretory duct of the testicle that carries spermatozoa, running from the epididymis, of which it is the continuation, to the prostatic urethra where it terminates to form ejaculatory duct
Identifier: MP:0003557
Synonyms: absent ductus deferens; agenesis of vas deferens; ductus deferens aplasia; vas deferens aplasia
Parent terms: is a abnormal vas deferens morphology

Genes whose perturbation gives this phenotype (1):
- Cftr (CF transmembrane conductance regulator): PMID:31942562
